Drugs and their targets in the Therapeutic Target Database (DSigDB)
Organism: Homo sapiens

tolylpiperazine, 1: inhibitor of HTR6
CHEMBL457351: inhibitor of HTR6
CHEMBL209893: inhibitor of HTR6
CHEMBL209909: inhibitor of HTR6
CHEMBL209383: inhibitor of HTR6
SureCN1357126: inhibitor of HTR6
CHEMBL379273: inhibitor of HTR6
CHEMBL415046: inhibitor of HTR6
CHEMBL200844: inhibitor of HTR6
Benzenamine, 4-(1H-indol-3-ylmethyl)-: inhibitor of HTR6
CHEMBL209724: inhibitor of HTR6
CHEMBL253397: inhibitor of HTR6
CHEMBL1277286: inhibitor of HTR6
CHEMBL247281: inhibitor of HTR6
CHEMBL371048: inhibitor of HTR6
CHEMBL1076583: inhibitor of HTR6
CHEMBL363035: inhibitor of HTR6
Diethyltryptamine: inhibitor of HTR6
CHEMBL194174: inhibitor of HTR6
AGN-PC-01RFDP: antagonist of HTR6
CHEMBL193637: inhibitor of HTR6
CHEMBL188144: inhibitor of HTR6
4-(1-Piperazinyl)-1H-indole: inhibitor of HTR6
CHEMBL211688: inhibitor of HTR6
CHEMBL364089: inhibitor of HTR6
Ro 04-6790: inhibitor of HTR6
AGN-PC-075EZQ: inhibitor of HTR6
CHEMBL1277834: inhibitor of HTR6
CHEMBL213586: inhibitor of HTR6
CHEMBL1080574: inhibitor of HTR6
CHEMBL191972: inhibitor of HTR6
CHEMBL248071: inhibitor of HTR6
Dimebolin: inhibitor of HTR6, HRH1
RU-24969: inhibitor of HTR6, HTR1A
DIMETHYLTRYPTAMINE: inhibitor of HTR6, HTR2A, SIGMAR1
5-METHOXYTRYPTAMINE: inhibitor of HTR6, HTR2A, TRPM8
methiothepin: inhibitor of HTR6, HTR7, HTR5A
DNC000022: antagonist of HTR6, OPRL1
IMPERATORIN: inhibitor of HTR7
SB 269970 hydrochloride: antagonist of HTR7
